# yki (yorkie) (part 2 of 3)

Organism: Drosophila melanogaster
Source: GTRD 18.06
Method: at least one ChIP-seq meta-cluster of the factor in the promoter, -1000 to +100 bp from the transcription start site

Bound genes, continued:
ovo, CG13876, eIF1, UQCR-14, Pdp1, thr, Irk1, CG11444, CG6429, Rcd-1, pcx, CG5828, wash, Rpt2, tRNA:Gly-TCC-1-2, CHMP2B, Pngl, dob, CG5515, BBIP1, CG14043, lama, mRpS18C, CG43737, nrm,
CG10222, stx, aus, Dpm3, frc, grnd, kcc, tal-3A, Gp210, Khc-73, Max, RpS14b, mir-994, CG7878, CG4069, dgt5, SsRbeta, CG6966, saturn, ppk, CG1299, polybromo, CG7029, RpS19b, mahe,
ptc, Bin1, CG9691, Hmgs, Drsl6, CG11696, CG6962, SIDL, bonsai, wmd, nopo, lncRNA:CR44539, POLDIP2, CG10375, T48, Klp67A, CG31743, NitFhit, Doc3, CG2258, snoRNA:Me18S-C1968, CG6026, GAPsec, Cdk2, lncRNA:CR43882,
CG17364, TBC1D23, CG10237, CG44000, Spindly, cpb, Tmtc3, cindr, Ddx1, lncRNA:CR44218, CG42497, Lk6, Bdbt, Taf3, RpS17, Bem46, Dsp1, CG5116, wun, cwo, CG14610, CG3808, CG32832, Myd88, Crtc,
JIL-1, CG17919, CG9514, MED16, NELF-B, cno, mura, tRNA:Val-AAC-2-2, otk, CG7914, CG14220, Sox14, Neb-cGP, CG12783, CG33144, CG8312, Arl2, Gpdh1, ATP7, Mtpalpha, sordd2, CG2841, bon, CG12104, CG6254,
CG2972, tho2, Sf3b2, FBgn0263755, Rad60, Arl4, fz2, Ephrin, CG9992, asRNA:CR45891, SuUR, Eh, l(2)37Cd, l(2)k05819, CG9068, CG13671, CG14795, nsl1, ERR, Samuel, gish, MRP, jar, Cog3, CG7460,
zfh2, CG45060, Ndc80, CG2617, CG17186, CG7546, snoRNA:U49:66Da, CG9799, Mef2, CG6610, EMC2A, Prosbeta3, Pak, Ubqn, spin, tyf, RpS9, PolG1, Mondo, CG33331, CG3609, mei-9, CG11964, elav, Prosbeta7,
CG4041, eIF4A, Mnn1, swm, Trs33, cal1, CG13430, Fancm, Act5C, SCaMC, CG30103, CG3408, tRNA:iMet-CAT-1-4, CG13994, Mpp6, CG13197, Parg, sw, CG13016, Fib, yem, Mlf, His2A:CG33865, tapas, CG3817,
CG1824, lncRNA:CR45352, Fancd2, p47, IleRS, CG12123, gfzf, mahj, frm, CDase, CG42360, nolo, dmt, Rrp1, lmgB, CG10038, Hexim, Stip1, Ank2, Act42A, Taf5, CG13931, fsd, CG32813, mats,
CG13064, Nlp, Mnat9, Ctr9, Prx6a, CG10417, CG11398, CG6106, tai, CCT4, CG10939, timeout, esn, CG13707, Clamp, Saysd1, CG9213, CG17681, Hexo1, Rack1, Prps, MsrA, FBgn0028993, RpL13A, CG13364,
lwr, CG13807, CG14721, TfIIEalpha, CG17168, Vha14-1, Rbbp5, CG43083, CG9933, ems, mbt, CG32576, atms, PpD3, CG13949, beta-Spec, CG8939, tRNA:Leu-TAG-1-2, CG4042, Polr2H, Kal1, Sik3, regucalcin, CG7430, Pfk,
CG30122, RhoGAP100F, CalpA, mRpL54, CG10209, CG7943, aurB, Atg8a, toy, Reck, Spps, CG3857, CG7139, CG31098, Sin1, Adar, Mical, Oseg6, CG7518, CG14805, CG15717, mEFG1, CG12054, Dph2, tRNA:His-GTG-1-2,
vn, Brd7-9, serp, a10, Mgtor, CHKov2, wuho, eIF2Bepsilon, FBgn0037636, CG13996, CG16824, fend, krz, cysu, CG13334, NLaz, mRpL24, twit, CG9932, haf, lncRNA:CR42719, obst-B, Arf1, FBgn0032361, GLaz,
Hr3, tRNA:Ala-TGC-1-1, Blos3, caz, THG, Prx2, CG6006, H2.0, CG11905, CG43367, CadN, GM130, yuri, Rae1, CG34288, Tango5, CG12746, HDAC3, CG33722, TM9SF4, CG4476, FBgn0263740, CG1227, CG10026, CG14440,
CG8478, Vps24, aux, DCTN2-p50, CG6685, HPS4, Dolk, wit, Coprox, WRNexo, dpr1, CG2685, srw, Ras64B, lncRNA:CR44676, CaBP1, pxb, Ace, p38b, pre-mod(mdg4)-V, RpL24-like, CG1239, fal, Vps8, Cpsf100,
CG8209, lncRNA:CR44762, alc, Camp, lncRNA:CR44056, sas, CG10947, p38a, Eph, Teh1, Prx1, Fer1HCH, CG5877, GNBP2, Fmr1, CG2129, Cdk9, Sdhaf3, asRNA:CR43257, Stt3B, Remo, CG4658, CG9590, Pgant7, Non1,
wake, MED27, BNIP3, CG45086, eya, NijB, inc, lncRNA:CR44528, CG42588, bgcn, BORCS5, vvl, snoRNA:Psi18S-176, NAT1, TTLL5, fru, CG14855, FBgn0266421, eg, Krn, Slh, spir, Mvl, FBgn0010812, Trs20,
Rbcn-3B, Etl1, CG5532, Uba3, CG15117, Larp7, Arpc4, CG12547, Spase12, CG11686, CG7101, idc, eEF1alpha1, HisCl1, CG3902, RpS15, PKD, cype, lncRNA:CR46258, CkIIalpha-i3, Pal1, Ars2, nrv2, CG4390, Paics,
Usf, CG32032, wus, RpL35A, CG31460, Diap2, sds22, olf186-M, CG13893, Nurf-38, sba, CG6901, mir-4977, Ak6, Mettl3, CG2200, CG31810, GC1, Use1, Prp5, mbc, snoRNA:Psi28S-2622, Rbf, CG31548, GstS1,
lost, lncRNA:CR43130, CG34347, CG3558, Mbs, Vps33B, Mvk, Rbfox1, Cdc50, CG7071, pip, Noc2, U3-55K, CG8675, asRNA:CR45175, CG6693, tsh, PIG-N, CG9643, Cipc, Ada3, DIP1, lft, CG1236, CG1571,
CG6073, prod, lncRNA:CR44178, Atg3, CG7218, snoRNA:Me28S-G2173, CG10802, Dyrk2, CG7166, Chro, osy, ZAP3, PIG-L, Gint3, Art1, dpr16, chk, CG3603, dnt, CG45263, CG1902, feo, mRpS6, asl, COX7B,
beta-PheRS, sr, CanB, Atx2, eIF3a, fbl, Srx, scaf6, Oatp74D, msps, tRNA:Leu-CAG-1-5, cuff, PIG-V, Ubr3, CG7650, Ggt-1, Trm1, CG18081, mir-9380, PolE1, rumi, Upf2, Rrp47, Tom, CG8507,
Tusp, Rpe, ckd, Nup93-2, mir-4910, CG18273, CG30373, gl, CG9515, CanB2, htt, tbc, CG4707, CG12237, Pld3, TfIIA-L, GMF, lncRNA:CR45474, grp, Cul3, CG12535, CycT, CG12279, lncRNA:CR44024, CG8034,
a, RpS3, Ogdh, RpS26, pcs, lncRNA:CR32027, CG5986, Usp5, CG42613, Syx6, Nsun2, RpL28, kirre, CG31998, snRNA:U6:96Ac, abs, NHP2, Patr-1, wcd, CG32679, Cdc14, snoRNA:Me28S-G3253, lncRNA:CR45237, Lmpt, dgt4,
Sirt6, C1GalTA, Rgk1, Sfp24F, Pez, CG14229, CG33453, Rad51D, asRNA:CR43243, CycB, CG4622, CG33096, morgue, Zmynd10, MFS10, CG7963, RpL10Ab, CG17211, achi, CG16820, alpha-Catr, Spt6, CG8635, ATPsynC, CG6418,
bves, CG17839, pigs, CG6325, Clic, lncRNA:CR45298, fu, CG7006, nito, hebe, Arp5, CG14971, Nulp1, CG2224, Swt1, klu, Desat1, Tsp74F, CG6310, Ada2b, Tango2, Tsp97E, Gcn2, snoRNA:CG31191-a, L2HGDH,
MTPAP, CG15025, CR45716, Pgant9, zormin, myd, Brr2, vig2, PTP-ER, CG9578, Papst2, PolG2, Reg-5, Chd3, HemK1, Vps11, FBgn0261381, CG3587, Vps16A, eIF2A, FBgn0039959, Spn88Eb, gny, MFS14, dgt6,
CG2875, gus, CG31516, CG11498, lncRNA:CR45148, CG13045, Gbeta5, Manf, lncRNA:CR46009, nudE, lncRNA:CR44885, snsl, asRNA:CR46082, rho-7, PDCD-5, RpS30, CG2924, CG7791, Non3, Pym, snoRNA:Me28S-U2134a, Rtel1, Mmp2, CG5359, unc-104,
lncRNA:CR44742, CD98hc, CG34140, drpr, CG6701, YL-1, Mccc1, lmgA, lncRNA:CR45717, RpL26, CG32109, cup, dpr18, Oseg1, uncNacbeta, CG16711, Pi3K68D, MFS17, pygo, LanB1, cyst, CG31360, l(1)G0020, CG11353, CG11737,
REPTOR-BP, Taf13, Hsp22, CG10959, mbl, ADD1, Nt5a, CG12880, Pisd, CG9706, Lpin, sturkopf, Amph, rl, SdhBL, trem, eIF2Bbeta, CG31038, CG9436, Vamp7, asRNA:CR44367, tau, CG45065, lncRNA:CR44994, lncRNA:CR44146,
Pdk1, PheRS-m, Akt, Arms, Prx3, Mob4, CG15914, CG8135, mrt, CG31915, CalpB, CG4666, rdo, Dbp45A, 140up, Mdh1, mRpL34, LysRS, S6KL, lncRNA:iab8, RhoGAP54D, UbcE2M, Hrb27C, lncRNA:CR44712, ttk,
CG5653, CG34308, CG14434, MFS3, mRpS34, Pi3K92E, fzy, CG4611, Rim2, Mvd, VhaAC45, svp, snoRNA:Psi28S-2648, Ptpmeg2, FBgn0029082, rho-4, CG42747, DCTN6-p27, lncRNA:CR44717, Hex-A, Rdh1, CG8778, Edc3, CG9737, snoRNA:Me28S-A774b,
waw, CG6805, SLIRP2, Snx1, Phf5a, Sptr, lap, Arf6, Acsl, Prosalpha2, CG6340, CG10445, eIF2Bdelta, Oct-TyrR, CG13148, PGAP2, CG1640, Ent2, Tap42, CG4598, Myo31DF, pre-mod(mdg4)-W, lncRNA:CR43718, TppII, CG16952,
S, CG9386, Khc, ninaG, Rpp21, IntS4, CG6621, mir-4981, CG6650, Cul4, Hipk, inaE, tral, AP-1mu, CG5953, CG13887, sc, Drep1, spn-A, step, lncRNA:CR45646, CG3919, RpL35, Hrb87F, spz6,
Nopp140, CG13921, CG18549, Duox, Abcd3, lncRNA:CR44440, Pc, su(sable), Lap1, Sry-delta, Prp16, CG8545, CG17294, TfIIFalpha, mask, CG17163, Ogg1, stv, Ilp8, RpL8, CG17855, yps, Galt, lncRNA:CR42794, Grx5,
IP3K1, CG7772, Srp9, l(2)k10201, Deaf1, Fbw5, CG14668, CG4743, CG30010, mthl2, CG32176, Prp8, nmd, gcl, Pof, htl, Sws1, VhaM9.7-a, CG34253, FBgn0033359, Pfdn6, PGRP-SA, CG45084, sl, mir-986,
HINT1, lncRNA:CR45340, Optix, Cht8, Bx42, AIMP2, PolQ, eff, CG34299, tok, CG17145, Trmt112, PolrMT, tup, nclb, Gga, cnc, fz4, CG6126, CG7706, Cap-G, Sos, ttv, mRpL2, wor,
mRpS25, GlcAT-S, PEK, rut, Rcd5, CG15356, Cp190, CG7879, CG7884, Gnf1, zfh1, Pep, Ranbp21, lncRNA:CR44805, Catsup, P58IPK, ap, snRNA:U7, CG5087, sinu, CG11168, CG31381, beta'COP, CG12010, Gmd,
SCCRO4, Mfap1, CG15643, FucT6, CG6700, CG7970, FBgn0259700, Brms1, Stat92E, Dgk, Sps1, alt, CG12091, ValRS, Pbp49, CG17508, CG3376, CASK, bai, D1, Cad99C, hid, Pcf11, M1BP, Ero1L,
Pmvk, CG34005, CG7137, vih, asRNA:CR45874, CG4615, Caf1-105, tko, Bgb, qkr54B, Spt20, Vav, ERp44, Keap1, in, CG3704, Sirt7, CG42336, osi, Su(z)12, Hnf4, Cypl, lncRNA:CR44410, Cul2, lncRNA:CR45517,
CG45069, Nph, Utx, MAPk-Ak2, CG10333, opm, Ih, Smyd5, CG3358, CG5339, Trap1, CG8388, mir-34, mir-2496, tutl, CG10435, mRpS24, TTLL4A, CG5026, CG9300, CG42238, r-l, BtbVII, Clp, Lis-1,
FBgn0044510, mol, COX7AL2, lncRNA:CR46056, Rab8, ine, Xbp1, Rtnl2, Mtp, CG14830, CG1275, mfrn, jumu, Nubpl, CG11899, babos, RpL13, CG8176, mi, Hap40, Pits, CG18262, Ide, CG12016, CkIIbeta,
RpL27A, Nup50, Enoph, tRNA:Ser-AGA-2-4, 5PtaseI, dyl, CG17683, bel, Rcc1, Rox8, 4E-T, Sesn, sano, dib, RpS19a, Nepl8, CG8360, SmD1, Smyd4-4, Glos, Pka-R2, S6kII, CG42306, apolpp, CG34132,
CG43366, CG10147, mRpS22, CG45100, Faf2, Rala, Pmm2, lncRNA:CR44206, lncRNA:CR45530, CG12698, CG1907, CG11034, Hacd2, Prp6, RpL18, PIG-O, Cds, Bicra, CG5592, snRNA:U5:63BC, CG33090, Jasper, tnc, RabX1, CG32816,
lncRNA:CR45564, RNASEK, tant, Set2, beta-Man, CG8611, Trf, faf, wfs1, Nxt1, CG42676, IntS11, Kul, CG1344, fax, CG31021, CG17124, vis, Chc, Mco4, pr, CG10516, SREBP, FBgn0030170, lncRNA:CR45311,
CG3815, ND-42, CG17648, SMC3, CG4364, bnl, CG14505, CG3764, Csl4, lncRNA:CR32582, Gnpat, Girdin, CG3862, lncRNA:CR44068, Pex3, asRNA:CR44291, CG15362, CG5235, Polr1E, udd, velo, gammaTub23C, N, lncRNA:CR45196, CG31808,
CG14312, Ttd14, Mob2, beat-Ia, tra, CG32119, CG8547, CG7322, CG10005, Rfk, Caf1-180, CG17562, yin, Taf2, neur, Src64B, sp3, Ku80, CG13077, FBgn0264741, Zip89B, CG5191, snoRNA:Me18S-C1096, ND-51, FBgn0036125,
FBgn0260441, Pop4, mars, eIF4EHP, mge, pira, CG31650, Hmt-1, Blos4, CSN6, fdl, Snr1, CG5726, CG7720, CG11413, CG3198, Nup54, SmE, Alp1, ci, superdeath, CG8908, CG11555, Tango6, CG7099,
CG9044, CG4882, sub, Trim9, CG14817, tRNA:Glu-CTC-2-3, mir-9374, CG13605, Rab2, ca, Sec24AB, Zfrp8, Serinc, ND-MNLL, Nf-YB, Dronc, CG13086, MnM, mRpL41, tRNA:Gln-TTG-1-3, asRNA:CR44512, CG17167, CG7255, Hrb98DE, slow,
CheB93a, Tpr2, Ir60e, brm, CG11983, abd-A, defl, ebo, pre-mod(mdg4)-Z, ric8a, CG2691, CG7564, CG33228, Rad1, Tomosyn, CR43142, RpL37-1, PIG-Wb, Trm7-32, CG1307, CG7881, pall, Lsd-1, JMJD4, asRNA:CR43609,
CG14722, CG42813, Ubc10, RpLP0, CG43295, Tm1, Flad1, Taf8, CG13599, ytr, CG14777, CG14985, Lhr, Rrp42, Nup93-1, mRpS29, TrpRS, mfr, CG31125, chif, CG11089, bbg, CG30183, Snx3, Moe,
apt, ago, lncRNA:CR46147, CG3663, D2hgdh, CG11409, CG31121, CG31344, Pi4KIIalpha, CG12531, wal, ssp2, Mms19, puml, Gapdh1, Syb, Nmd3, Arpc3B, Gos28, CG5555, SelR, NFAT, mRpL55, AstA-R1, Hmgcr,
gig, Spg7, CG10343, ced-6, BTBD9, CG8272, CG14286, lncRNA:CR46229, SecS, tRNA:Arg-ACG-1-4, XNP, CG42536, bbx, CG8298, Kpc1, Galphas, CG34199, Ugalt, IleRS-m, CG17233, l(2)34Fd, CycD, Stt3A, Pbp95, Phae1,
Lkb1, Lasp, btsz, Dim1, Syx18, Rbcn-3A, MYPT-75D, exp, Gycalpha99B, Vps4, CG7332, CG14995, CG17598, RhoGEF2, CG3625, Fdx2, asRNA:CR43467, E(spl)m7-HLH, CG31493, Dcr-2, Dmtn, CG14647, CG11674, CG10804, Idh3a,
lncRNA:CR44522, Arp3, CG4374, CG13380, Chchd3, CG8500, mew, Sf3b1, jbug, Syx16, CG9257, CG33647, stac, deltaCOP, Ip6k, lncRNA:CR44855, HemK2, CG5835, Tie, CG14969, CG12118, CG6153, CG14711, CG3309, CG10581,
eIF4G2, TrxT, CG31111, Atxn7, CSN7, Nelf-A, CG7156, FASN1, CG6678, Myo95E, twr, ND-49, lectin-22C, Dis3, LIMK1, asRNA:CR44107, Asph, CG13748, Sox102F, NUCB1, lncRNA:CR43900, FBgn0262511, pre-mod(mdg4)-AB, CG13284, Myb,
CG2116, lncRNA:CR45463, CG17260, kri, p120ctn, CG4970, ash2, Su(var)3-7, CG4440, Glut4EF, Vha100-1, Gs1l, Arp1, CG5853, CG17019, CG32447, yellow-c, lncRNA:CR44299, Tgi, MBD-like, CG4459, HDAC6, CIAPIN1, CG11970, mwh,
CG6908, Btnd, Ptx1, lncRNA:CR43945, RYBP, bcd, Syx1A, CG30349, CG42788, Septin5, Cks30A, Su(P), CG40045, CG30427, CG8858, DnaJ-H, Den1, zda, bigmax, hpRNA:CR18854, CG33155, Cftr, CG34376, CG7222, CG3552,
CG18659, geminin, Moca-cyp, pps, CG15160, CG43078, CkIIalpha-i1, CG8172, Lerp, cana, CG7950, Hsp68, Atg6, btz, Psa, Gk1, CG17746, EloA, CG10011, Drep2, IntS1, lncRNA:CR45187, CG11771, CG2006, MTF-1,
Dbp80, mia, Ric, CG4766, Itpr, mldr, ergic53, mRpS10, CG17652, lncRNA:CR31840, Tpi, NetB, mRpL4, OXA1L, CG16798, UbcE2H, asRNA:CR44843, B-H2, inaF-D, Oat, kra, LSm7, larp, lncRNA:CR45465, CG3097,
ND-39, Charon, rept, Pfdn1, Snx27, PCNA, Pfrx, Vps26, lncRNA:CR44814, fabp, Rab35, Ugt35A1, eIF4H1, lncRNA:CR45755, CG32573, CG12075, Ythdf, CG13585, Dll, Tsen15, DppIII, CG12617, CG31517, B4, Usp8,
CG8924, CG5065, CG30414, NT1, Idh, CG11808, ewg, Glo1, Tollo, vers, CG6550, CCT7, Prosbeta5, lncRNA:CR46090, lncRNA:CR44726, tRNA:Trp-CCA-2-2, Rrp5, Gale, Dus1, Rpn5, Mocs1, galla-1, CG14478, Tsp42Ej, eIF4B,
Usp15-31, lncRNA:CR43626, CG17068, Es2, TAF1C-like, Grip91, lncRNA:CR45355, CG10936, mfas, dnr1, Coa8, Polr2E, Ttc7, CR33294, CG33116, CG16888, CG32982, CG3036, VhaSFD, snRNP-U1-70K, InR, Arl1, lbl, mei-38, FBgn0265191,
CG12170, CG33469, KP78b, hrg, IntS3, Nak, RIOK2, tna, tRNA:Tyr-GTA-1-7, Pmi, Tim8, mlt, PRL-1, lncRNA:CR43962, CG42699, ATP6AP2, CG8818, CG15073, CG30428, Secp43, LTV1, Prp18, Df31, Tom40, RpL36,
CG34001, lncRNA:CR44999, chinmo, CG5510, Nop56, cher, CG8389, neo, neb, l(1)G0320, net, CG42837, CG31126, Mad1, Mrtf, FBgn0036660, Gbs-76A, puc, DCTN4-p62, CG30109, Alg11, fl(2)d, asRNA:CR44031, okr, CG3909,
GstO2, comm, danr, CG15404, qless, hd, CG1492, eIF3h, mthl7, snoRNA:Psi28S-3342, Odj, BuGZ, Mst85C, Ntan1, CG2246, Afti, CG11414, CR44383, mir-318, CG43346, Ipp, Taf1, CG34174, CG11279, Prosalpha5,
ReepA, Rpn6, mRpL35, PAN2, Vps13, Gapdh2, MTA1-like, Mfe2, snoRNA:Me28S-U2134b, Ilk, sncRNA:641, lncRNA:CR44016, RpL7, RpL5, Bulli, nonC, CG5033, Zip88E, Arfip, lilli, CG32625, CG10376, Ubi-p5E, mus301, asRNA:CR44972,
frtz, Mpcp2, Meltrin, CG32554, Smg5, CG4596, CG5180, CG12325, mRpL10, CG1523, CG41099, CaMKI, nab, cutlet, lncRNA:CR44274, Actn3, Polr2I, CG17768, CG30394, GEFmeso, Spf30, Nbr, CG7724, Idh3g, Amt,
CG32075, IPIP, RpL32, lncRNA:CR41257, Polr3A, RpS11, Fs, Rat1, RpL9, Ipk2, Mgat4a, CG5281, Ostgamma, nuf, jigr1, CG1927, be, Lar, Blimp-1, Ubc4, CG43051, Elp5, CG13085, CG9147, CG1368,
tRNA:Ser-GCT-2-5, lncRNA:CR43256, CG7646, amrt, CG42327, CG31917, enok, CG15706, Tes, snoRNA:Or-CD11a, Cand1, Kpc2, sty, Set1, CG10347, Cbl, Sting, CG9503, Rcd2, e(r), Not11, CG11807, Cdc37, CG31510, Mvb12,
CG10286, brat, sima, CG8237, Fak, gpp, CR44003, bys, Hydr1, Spn42De, CG18508, uif, mys, Pkc98E, scny, PolZ1, capu, CG6163, Sbat, vas, lok, ND-18, Ppn, ida, mRpL52,
CG3744, RabX6, RpL29, CG11839, betaGlu, caps, asRNA:CR45714, CG30466, FBgn0039177, hob, CG7728, CG5355, lncRNA:CR32368, CG18596, lncRNA:CR44831, Polr2A, slmb, nero, Cdc45, lncRNA:CR45668, blw, Dref, Ravus, CG11367, PGS1,
Rpn3, RapGAP1, modSP, CG42709, Cdc6, ana1, Vha16-5, bowl, CG33995, mRpL50, GlcT, CG30120, CG10341, Klp98A, Poxm, CG14352, Hrd3, CG8435, tHMG2, Rilpl, CG17883, TfIIB, nod, CG13050, Acer,
NdufV3, Cyp1, out, RIOK1, lncRNA:CR43685, CG33169, sd, Ciao1, Sema2a, CG8249, CG11504, chas, Ercc1, CG33062, CG11436, CG5758, ChLD3, pum, chico, CG17327, CLS, CG33941, CG34033, asRNA:CR43466, Ask1,
TMEM216, CG16753, CG14464, MED20, CG7601, Cen, Uba5, ato, fog, VhaM9.7-c, CG12402, CG4404, Map60, ghi, Hmr, fry, CG17734, CG6094, eIF2alpha, lncRNA:CR44763, CG42391, CG15083, CG2909, VhaM9.7-b, Patsas,
Yod1, CG15905, mkg-p, rdgA, CG12219, Rs1, Edem2, Elp1, CG31626, por, CG40228, vir, MP1, w, promL, hppy, FBgn0050497, Tmep, Kmn1, CG13919, Ucp4A, CG15747, CG6470, CG9107, Hyccin,
CG11122, Exd2, CG31751, lncRNA:CR45444, Tmf, CG12942, CG11857, CG10853, Mrp4, RFeSP, Ir48c, RhoGAP93B, Rac1, dachs, tRNA:Glu-TTC-1-5, Axs, snoRNA:MeU6-A47, Rpp20, CG8300, HP1b, CG5913, CG12728, Usp12-46, bocks, Muted,
zuc, DhpD, mgr, tfc, CG32425, CG42404, lncRNA:CR44773, AQP, Nup154, CG32264, Tom70, br, mxc, CG2260, CG7368, lncRNA:CR45277, CG10747, Lint-1, Oga, CG7239, alpha-Man-Ib, Pgam5, Piezo, mud, Rpt1,
bs, Trc8, lncRNA:CR44867, BicD, Coq4, CG42232, lncRNA:Hsromega, Nf1, PIG-Q, CG5001, Tlk, CG10561, PMCA, SdhD, CG11127, CG14562, ND-B15, tzn, kkv, Magi, aru, mdy, Ote, eRF1, wge,
Aptx, ND-20, NK7.1, Coq9, CG10274, CG7492, Pvr, eIF3j, CG11052, snoRNA:229, CG9776, Nup133, CG14502, CG9380, Graf, Ndf, CG42748, RhoGAP68F, prtp, CG17266, FBgn0058178, Pdrg1, Akr1B, IKKepsilon, tRNA:Lys-CTT-1-5,
CG15535, CG9030, miple2, ClpP, tRNA:Leu-CAG-1-6, RIC-3, Gdap2, CG7656, Prp19, RpL18A, PolA1, CG14635, CG17593, Efr, Sarm, Mapmodulin, Cyfip, or, Asap, pre-mod(mdg4)-K, lncRNA:CR46085, lncRNA:CR44587, CCT1, Rbpn-5, tRNA:Ser-TGA-2-1,
CG7120, CG14903, CG5346, pain, snoRNA:Me28S-A774a, RhoGAPp190, flfl, CG15312, Taf11, tow, yellow-f2, PNPase, CG11961, pre-mod(mdg4)-AA, CG2811, CG4238, Nep1, IntS14, pico, CG6933, Nup37, RtGEF, CG3226, Pex6, RfC4,
CG11608, kraken, Cdk7, ec, mRpL48, CG3163, TfIIEbeta, Hsp27, CG11125, ALiX, CG34203, CG34290, CG8927, lncRNA:CR42861, RpL37A, tRNA:His-GTG-1-3, BckdhA, l(3)73Ah, CG6428, Tbc1d8-9, CG13339, CG14253, Ddc, asRNA:CR45909, Kebab,
Mrgn1, wb, Gyf, PH4alphaEFB, Nap1, Bacc, Maf1, CG42680, pho, lncRNA:CR44034, CG13654, SerRS, ken, sloth1, zpg, FBgn0284250, tRNA:Gly-GCC-1-4, Tsen2, Pi4KIIIalpha, MED1, pigeon, Pfas, Dic1, Uxs, beat-IIIc,
slpr, CG10979, Unc-115a, Sms, RpS2, Dtg, Ykt6, d4, FBgn0051713, Rab11, Orc5, lncRNA:CR34046, Pp1-87B, CG15107, crb, lncRNA:CR44285, Zyx, CG6324, ppl, Rnf11, Dpit47, PGRP-LD, Sec13, opa, CG9356,
Polr3B, sll, flw, sdt, trx, sau, Bmcp, CG13933, Pex10, Git, CG9636, l(2)05287, sip1, Gbeta13F, CG31729, SelT, CG43394, RpL3, CG44249, CG10365, CG45101, CG31457, CoRest, Cchl, CG7685,
CG3631, mthl14, Galphai, btd, slx1, X11L, Cpr97Eb, CG43246, CG32115, CG18547, l(1)G0469, jdp, Cf2, Cdep, CG9135, Rx, CG34150, Lsm11, sol, atl, Hcs, Sem1, ACC, mir-4962, Herp,
dia, pre-mod(mdg4)-L, bun, SmD3, Cubn2, Snx16, acs, Gpat4, Prp31, CG10165, jb, CG1789, Edg84A, Sec15, mab-21, CG33672, Hat1, HEATR2, CG14074, Dpck, CG5664, ps, CG7997, MED31, scaRNA:MeU5-G38,
GluProRS, m-cup, Srrm1, GstE10, CG6421, fng, Spt7, CG12121, RagC-D, CG4972, Xxylt, CG9471, CG15814, Atat, ND-ASHI, Ets96B, CG10904, Lsm12a, edl, ema, Cnx99A, sob, CG4702, RAF2, CG6689,
CG15653, lncRNA:CR45321, HGTX, CaMKII, tun, Scamp, Tim17b1, AP-2mu, Tnpo-SR, Atg13, CG5214, Ctl2, Polr2B, HUWE1, lncRNA:CR46006, GstO3, Pgm1, Mks1, corn, DCP1, esc, Slip1, Dlip2, caly, CG17776,
lncRNA:CR45681, Mtl, Raf, Chd1, CG9902, Fbxl4, Zip99C, CG33947, ss, raskol, yrt, CG30108, RpS28b, lncRNA:CR44444, Tcs5, Hsp83, Rab5, CR43671, CG5004, Npl4, Dus2, loj, CG11791, BicC, pst
